Organism: Homo sapiens
Source: miEAA, GO Annotations indirect mature

microRNAs (69):
- hsa-miR-92a-3p
- hsa-miR-195-5p
- hsa-miR-32-5p
- hsa-miR-29c-3p
- hsa-miR-18b-3p
- hsa-miR-320a-3p
- hsa-miR-6807-5p
- hsa-miR-93-3p
- hsa-miR-4768-5p
- hsa-miR-98-5p
- hsa-miR-874-3p
- hsa-miR-3613-5p
- hsa-miR-181a-2-3p
- hsa-miR-224-5p
- hsa-miR-19b-1-5p
- hsa-miR-330-3p
- hsa-miR-106b-5p
- hsa-miR-6504-3p
- hsa-miR-155-5p
- hsa-miR-149-5p
- hsa-miR-375-3p
- hsa-miR-4777-3p
- hsa-miR-7110-3p
- hsa-miR-185-5p
- hsa-miR-610
- hsa-miR-21-3p
- hsa-miR-5003-3p
- hsa-miR-29a-3p
- hsa-miR-18a-3p
- hsa-miR-1-3p
- hsa-miR-7151-3p
- hsa-miR-133b
- hsa-miR-335-5p
- hsa-miR-875-5p
- hsa-miR-107
- hsa-miR-6845-3p
- hsa-miR-551b-5p
- hsa-miR-1207-3p
- hsa-miR-3978
- hsa-miR-20a-3p
- hsa-miR-6809-3p
- hsa-miR-497-3p
- hsa-miR-19a-5p
- hsa-miR-186-5p
- hsa-miR-137-3p
- hsa-miR-222-3p
- hsa-miR-6833-3p
- hsa-miR-4261
- hsa-miR-204-5p
- hsa-miR-133a-3p
- hsa-miR-6817-3p
- hsa-miR-4328
- hsa-miR-122b-3p
- hsa-miR-3157-3p
- hsa-miR-216a-5p
- hsa-miR-221-3p
- hsa-miR-34b-3p
- hsa-miR-3914
- hsa-miR-6873-3p
- hsa-miR-19b-2-5p
- hsa-miR-30c-5p
- hsa-miR-4781-3p
- hsa-miR-29b-3p
- hsa-miR-484
- hsa-miR-627-3p
- hsa-miR-608
- hsa-miR-615-3p
- hsa-miR-4438
- hsa-miR-92b-3p

microRNA set: Golgi transport complex (GO:0017119)
